Compound: LYSOPHOSPHATIDYLCHOLINE
Species: Homo sapiens
Database: Probes & Drugs

Targets (5):
- ASIC3 (acid sensing ion channel subunit 3): partial agonist; biochemical pActivity 5.4
- KCNK10 (potassium two pore domain channel subfamily K member 10): activator
- TRPC5 (transient receptor potential cation channel subfamily C member 5): activator
- TRPC6 (transient receptor potential cation channel subfamily C member 6): activator
- TRPV2 (transient receptor potential cation channel subfamily V member 2): activator
